Gene list: Orofaciodigital syndrome type 3 ORPHA:2752
Species: Homo sapiens
Database: Enrichr library Orphanet Augmented 2021
Set type: genes associated with a disease
Resource: http://www.orphadata.org/

Genes (101):
ABI2, CABCOCO1, KCTD1, DNAI1, IQCK, TMEM232, IQUB, DNAH9, SAXO2, MATCAP2, NME5, MOK, CFAP43, CCDC74A, PFN2, TUSC3, DYNC2LI1, CIMIP6, TSPAN6, IFT81, MORN4, SPEF1, CLDN12, CIMAP3, AK7,
TLCD5, ENO4, MLF1, C6orf118, ANKRD45, FAM229B, ZBBX, ARMC9, IFT56, TMEM231, LCA5, ARHGAP39, DNAH5, CFAP52, KIAA1549, DNAAF4, HSPA4L, NGRN, NPHP1, CFAP90, CTXN1, SAMD15, TCTN2, SPA17, FAXC,
LARP6, BRD3OS, MAGI1, CFAP300, LRRC73, B9D1, CFAP65, LRRIQ1, CHST6, CSTPP1, OSBPL6, ENAH, CFAP77, CLBA1, TTC8, MAPK8IP1, PIH1D2, LRRC49, MDH1B, FAM227A, RCN2, TCTN1, CCDC40, HACD3, CFAP263,
FBXO36, MINDY4, PPIL6, LRP11, SPACA9, MORN5, TTC29, OSCP1, IFT38, RPGRIP1L, LRRC10B, DNAL1, DNALI1, PIERCE1, IFT22, EFNB3, RAB36, GTF2IRD1, SIX4, EPN2, CC2D2A, CCDC74B, EML1, FBXL2, TMEM67,
CFAP206
